Organism: Homo sapiens
Source: Enrichr library Rummagene signatures
Set type: gene sets mined from supplementary tables of open-access papers
Resource: https://rummagene.com/

Labelled down (484):
POU2F2, CSGALNACT1, WDR89, MAFB, CLDN1, SLAMF8, SP4, NUP93, PTAFR, STING1, INHBA, HMGN2, EVI2A, IDO1, TMEM150B, MOB3C, DOCK2, MSC, ATP8B1, MDM4, H4C2, BCCIP, SAMSN1, H4C5, MCEMP1,
TMEM236, RCC2, IMPDH2, FCN2, GSAP, ING3, FKBP4, HLA-DRB5, RHBDD2, EEF1A1P5, CXCL3, CA12, CD209, CCL4L1, TET2, CLEC4D, NUP35, ZNF146, CCR2, CREB5, KLF4, CMTM1, HCAR3, NFKBIA, H4C1,
STEAP4, PER2, TNF, TANGO6, CCL2, GP1BA, URB2, PTGS2, POLG2, SMAP2, OLR1, HELB, CLEC10A, CCDC170, SERPINA1, HCK, CD93, HPSE, GCA, GAPT, BCOR, MAP3K8, TRPS1, C3, H4C3,
QTMAN, SLFN11, NLRP12, LTBP2, ADAP1, LILRA4, UTP20, SIGLEC11, CDCP1, NUP205, RUVBL1, DOK2, WDR3, HCAR2, MICAL2, UST, HBA1, H4C9, CTNNAL1, IL27RA, KCNRG, LACC1, PDCD11, TSHZ3, TRIB1,
MRC1, ARHGAP26, DDX18, BRCA2, RESF1, BCL3, PID1, LSM6, GPR68, CCL7, ITGAL, RMI1, IL6ST, TAPT1, ENC1, CD226, PLAC8, RGL1, SYT11, RHOU, CASP1, SIGLEC10, HBA2, NEMP1, DPH6,
H4C8, CD180, HNRNPR, VCAN, PRDM1, PTX3, RUNX1, IRAK3, NCAM1, HBD, SERPINB7, CEP85, FPR2, SKA3, GTF2H2C, IRF1, CASP5, ZNF217, CAMK1, CXCL2, LRRC8C, TNFAIP3, CCL4L2, PLEKHM3, NID1,
IL1A, NDRG2, SSBP2, CLEC4A, CYP2S1, POLA2, CCL20, IL2RA, AGPAT5, TMTC2, MGAM, SKIL, CNTRL, IL7R, LILRB1, BRWD3, RPIA, HLA-DRA, MS4A1, SKA2, BIRC3, LYAR, CD101, LAT2, KCNJ15,
CRIM1, THBS1, MOB3B, MS4A7, CTPS1, PSTPIP2, SGPP2, GPR162, SCIMP, DDX39A, NOTCH1, TADA2A, FMNL1, EPB41L3, GPHN, MPHOSPH6, NSUN6, CXCR2, GPR141, IL1RAP, FUBP1, ANPEP, EXT1, LMNB1, MXD1,
TNIP1, EBI3, ADGRD1, CLEC6A, SOBP, GPR132, ZNF880, BMAL2, H4C12, GNA15, FKBP5, FCN1, NFKB1, LILRB5, DNER, PDE4B, EXOSC2, TRIM13, TREM1, ADORA2A, CD80, RASGRP1, FCER2, CCR7, LILRA1,
LILRA3, NDP, ABTB3, SF3B3, N4BP1, STAB1, FCGR2C, NOC3L, NEMP2, DPYD, CXCL5, NUDCD1, CHML, TNIP3, AHR, FFAR2, LILRA2, CCR1, PPBP, PDK4, NT5DC2, TACSTD2, ST8SIA4, IL36B, SMCHD1,
COTL1, NFKBIZ, HLA-DRB3, CSF1R, SLC25A37, MYO1G, NFKBIE, CMSS1, ITGB7, RIPOR2, KSR1, ZSWIM4, IGFLR1, CMKLR1, CASC3, IL1R2, H4C15, CISH, JAK3, NCOA5, TRAF1, WNT5A, HLA-DRB4, NUBP1, TAF4B,
GPR35, DAPP1, NOP2, SLCO3A1, S100A8, FCGR2B, LYN, PDE7A, PIK3R5, DDX21, ABCA6, H4C6, FPR1, CLEC5A, TMEM131L, MARCKS, GLIS3, PARM1, LILRB2, TMEM216, NUP107, PIGW, BACH1, RPS6KA5, IL6,
SERPINB2, NAMPT, FGL2, CIITA, DOCK4, SINHCAF, ETS2, ARRDC4, BST1, SIGLEC16, CLEC2D, CORO1A, TTLL4, DUSP6, RARA, ANKRD22, TPST1, NT5E, TRMT13, PAK1, OR52K1, ZC3H12A, PCOLCE2, LAMP3, HBB,
PIGM, PXK, KDM6B, ADA, RNASE2, SLC41A2, FCGR2A, CFP, CGAS, CLEC7A, MCOLN2, NUP88, H4C13, SCLT1, NOLC1, CSF2RB, GPR84, TBL1Y, TET3, CCL1, OR52K2, SPRED1, CRLF2, ABCG1, GCH1,
MB21D2, L3MBTL3, ITGB8, WDR74, TCF7L2, NLRP3, CA13, OTULINL, IL1B, H4C11, RIOK1, PADI4, TLR2, IRF4, VDR, POLR1B, PUM3, HSD17B10, IL10RA, MPEG1, HSD11B1, PRR3, SOCS3, HLA-DRB1, PTPN2,
MILR1, CCL15, IER3, DTWD1, STK17B, ALYREF, ITGA4, NLRC4, CXCL6, TGFBI, NF1, RNF144B, RRS1, MSL2, CSF2RA, DGAT2, IL3RA, H4C16, ATAD5, STAC, SLC7A11, TLR8, CASP4, EREG, TIMP1,
PLSCR1, SLC43A2, PTGER2, H2AC18, EYA3, CXCL1, CCL23, CXCL10, RTL5, BZW2, DOCK10, MTF1, GTF2H2C_2, SRXN1, ZNF710, TNFAIP8, NETO2, MCM7, SPINK1, ASPHD2, RTN1, SLC22A4, KCNA3, RNASE3, STAG1,
PRPF19, LRRK2, LST1, JAML, AREG, CASS4, GMEB1, HIP1, SEMA4D, SIPA1L2, FOS, CD14, PUS7, AIF1, NOD2, PCNX1, BRIX1, RCC1, FLVCR2, TBL1X, AQP3, H4C4, H4C14, PNPLA1, TFPI2,
ADAMTSL4, TASL, GLT1D1, HS3ST3B1, SELL, NAIP, H2AC19, RNF19B, SLFN13, AK2, F5, CD300E, GTF2H2, FPR3, ACP3, PRMT3, ANKRD12, NOL11, EEF1A1, CHORDC1, LILRA6, SLC2A6, TLE4, SERPINE1, ZNF22,
POR, ACVR2A, GEMIN5, CLEC4E, CCL24, ICOSLG, CCDC175, SEMA4A, CCL4

Gene set: PMC4617894-12864 2015 1984 MOESM5 ESM.xlsx-down regulated-GeneSymbol
Study: PMC4617894
